Organism: Candida albicans SC5314
Source: Candida Genome Database phenotype annotations

Genes whose perturbation gives this phenotype (2):
- CCP1 (cytochrome-c peroxidase): null, homozygous diploid, classical genetics PMID:29031807
- MKC1 (mitogen-activated serine/threonine-protein kinase): null, homozygous diploid, classical genetics, mutant does not display sensitivity to other oxidizing agents PMID:16079350

Phenotype: oxidative stress resistance: decreased (diamide)
Parent terms: is a oxidative stress resistance: decreased
